Organism: Mus musculus
Source: Enrichr library Allen Brain Atlas
Set type: genes expressed above or below the brain average in a brain structure
Resource: http://www.brain-map.org/

Up-regulated or higher (301):
A4gnt, Ablim1, Acot2, Acsbg1, Actl9, Adamts12, Adgrf2, Aff1, Ahr, Als2, Antxrl, Dao, Appl2, Arap1, Arhgap31, Arhgap33, Arhgap5, Arl11, Asb2, Asph, Astn2, Atn1, Atp2a3, Atp2b3, Atxn7l1,
B3galnt2, B3gnt5, Bcar1, Bdkrb1, Btg1, C15ORF27, C1ORF21, C21ORF91, C3ORF58, C8ORF76, C9ORF131, Ca4, Card6, Casq2, Cbln1, Cbln3, CCL3L3, Cd300a, Cd37, Cdc42bpa, Cdc42ep4, Cdh15, Celsr1, Cep295nl, Cep76,
Chd7, Cherp, Chn2, Cnksr3, Col18a1, Coro2b, Creg1, Crtam, Ctdsp1, Cxcr1, Dgkd, Dido1, Dnm3, Dpf3, Dusp10, Dusp5, Ebf1, Efhb, Elovl4, En2, Erc1, Etv4, Exph5, Fabp2, Fam107a,
Fam107b, Fam117a, Fgf7, Fkbp5, Fnbp1, Fosl1, Foxa2, Foxp3, Foxp4, Frs2, Fshr, Fxn, Fzd7, Gabra6, Galnt13, Gata5, Gdf10, Gfm2, Gipc2, Git2, Glipr1l2, Gng13, Gpr149, Gpr33, Gpr63,
Gprc5c, Grid2, Grin2c, Grm4, H4c16, Hbegf, Hepacam, Hipk2, Hk2, Hnf1a, Htr1b, Dap, Iglon5, Il16, Il2rb, Impdh1, Inpp5b, Isx, ISY1-RAB43, Itpripl2, Kcnc1, Kcnk10, Kcnt1, KIAA0247, Kitl,
Kndc1, Krt84, Lalba, Lefty2, Lgi4, Lgr4, Lgr6, Lhpp, Lhx1, Lnx2, LOC100507656, Lrrc32, Lta, Man2a2, Marchf4, Max, Mesp2, Mfap5, Mmp24, Mmp25, Mnat1, Mpp7, Mpzl1, Msr1, Mtus1,
Mybpc3, Myod1, Myog, Nat8b-ps, Nbr1, Neurod1, Nfatc4, Nfe2, Nfia, Nherf1, Nipal4, Nobox, Npas3, Odf2, Opn3, Or1n2, Or2t1, Or51b6, Or51e1, Otog, Paqr6, Patl1, Pax3, Pax6, Pcbp4,
Pcdhga2, Pcdhgc3, Pcgf2, Pcp2, Pcsk6, Pde5a, Pelp1, Pepd, Phactr3, Phc2, Phf8, Pim1, Pitpnm1, Pkp3, Pla2g2e, Pla2g2f, Plxdc1, Pmm2, Pogk, Pou5f1, Ppp1r10, Ppp6r2, Prag1, Prdm16, Prex2,
Prpf38b, Psd2, Psen2, Pspc1, Ptch1, Ptchd3, Ptpn21, Ptpn22, Ptprb, Ptprm, Ptprr, Ptprz1, Pycr1, Rasal3, Rbm20, Rcor2, Rdh11, Reln, Rgl3, Rgs3, Rims2, Rnf43, Rpgrip1, Rps6ka1, Rtel1,
Rundc3b, Scnm1, Sec14l2, Selenom, Ski, Slc16a11, Slc1a6, Slc20a2, Slc22a15, Slc22a4, Slc35c1, Slc4a4, Slc9a3, Slc9a5, Smarcd2, Smg1, Snai1, Snrk, Snrnp200, Sos1, Sox14, Specc1, Sphk2, Srgap2, St3gal2,
St8sia2, Stap2, Stk17b, Stmn2, Strc, Strn3, Stx1b, Sybu, Syne1, Syvn1, Taf7l, Tas1r1, Tbx10, Tcof1, Tex261, Them4, Tie1, Timp4, Tjp2, Tmc8, Tmem109, Tmem145, Tmem154, Tmem174, Tmem177,
Tmem234, Tmem91, Tnc, Tor3a, Tpst2, Trpc3, Ttll5, Ubn2, Ubox5, Unk, Vim, Vmac, Vwa5b1, Wiz, Wnt3, Wscd2, Zbtb46, Zfp219, Zfp36l1, Zfp687, Zfp82, Zfp846, Zic1, Zic2, ZNF717,
Zp1

Down-regulated or lower (300):
Nme5, Rcan2, Slc22a17, Syngr3, Eml2, Rgs4, Vps54, Rab3c, Ttc3, Slc1a1, Lmna, Asb7, Stard4, Sec61a2, Kctd10, Angel2, Matk, Zbtb1, Tppp, Uqcrc1, Zdhhc20, Chrna2, Cbln2, L1cam, Slit2,
Plcl1, Sema3c, Akt1, Fstl5, Dnajc13, Kdm4b, Mospd3, Zcchc12, Dpysl5, Sgsm1, Nxph1, Fam50a, Btrc, Rpl8, Vsnl1, Sez6l2, Nol6, Cdk4, Trerf1, Col16a1, Necab2, Nsfl1c, Rpl27a, Snca, Fcho1,
Slc25a12, Ntpcr, ZNF483, Pgrmc1, Cpsf2, Ralyl, Rps16, Hdac3, Col6a2, Exosc5, Prmt1, Tfcp2, Robo1, Rps24, Chga, Hap1, Hmgb4, Tcea2, Anapc2, Rps21, Keap1, Eipr1, Tbc1d14, Ugdh, Lin7b,
Dedd, Enah, Tro, Ddhd1, Ccdc124, Vwa5b2, Ssbp4, Mc4r, Glra2, Adck1, Stard3nl, Arl6ip1, Irx3, Ddx39a, Nol3, Bpgm, C3ORF67, Mapk8ip3, Senp7, Swi5, Fcho2, Tfpi, Rpl5, Scarb2, Cops6,
Slc25a11, Chrm3, Reep5, Jam3, Erlin1, Dynll1, Nt5dc1, Tceal6, Grin3a, Kif1a, Usp11, Mapk11, Rpl6, Lta4h, Med11, Ankrd24, ZNF773, Bhlhb9, Tsn, Csmd3, Gabrb3, Nsun2, Wdr47, Stmn1, Rps11,
Shoc2, Rasa1, Angptl3, Hsd17b11, Fbxl2, Arf5, Pam, Vstm2b, Ehd2, Carmil3, Pdlim7, Rpl7a, Gabrg3, Rpl23, Hdac11, Txndc5, Dnajc24, Ppm1e, Cela1, Dennd1b, Pcdh11x, Gan, Galns, C12ORF50, Zdbf2,
Mpp1, Cmas, Chst1, Pcyox1, Rnd2, Hsf4, Tra2b, Agpat4, Ids, Bscl2, Erh, Snapc1, Slc7a4, Wdr35, Oscp1, Gabra3, Fcgr2b, Nxf1, Arhgap4, Rnf168, Kctd4, Crhbp, Cstf2, Trex1, Mest,
Ylpm1, Slc6a7, Fto, Cpa4, Ccdc81, Fbxo3, Ica1l, Stxbp6, Ipo4, Rps23, Blvra, Fam171b, C15ORF57, Slc17a6, Mak, Cdkn2c, Atxn10, Cox19, Tdrd7, Tmem179, Smurf1, Nap1l2, Ppia, Rgs17, Rps8,
Map6d1, Chd5, Ran, Zswim6, Cdk9, Rasgrf2, Hk1, Fbxo32, Prkacb, Pink1, Cpne6, Amotl1, Pafah1b2, Rhob, Nrsn1, Atp2b4, Rpl37a, Tsr2, Phka2, Hs6st2, Atp5mf, Mmachc, Fdps, Drc3, Marcksl1,
Trp53bp1, Cer1, Asphd2, Resp18, Rpl15, Nol12, Rpl10, Ttc7, Gtpbp4, Thap4, Meis2, Srp72, Rasgrf1, Rps19, Sntg1, Akap11, Bmpr2, Gfra1, Psma7, Cd200, Dpysl2, Lingo1, Gnb2, Vcp, Cacna2d1,
Chrna7, Csnk1e, Ap2m1, Rnpep, Apc, Fabp3, Tsen34, Crtac1, Stx16, Abcd1, Cdh8, Cox7a2l, Stau2, Lrrc7, Oprl1, Rps28, Caskin2, Arvcf, Nop56, Pfdn5, Capn7, Evl, Tceal9, Uchl1, Pfn2,
Sod1, Fech, Ctss, Lsm14a, Rps6, Gpc1, Alg5, Fam98c, Wdr6, Snurf, Mycbp2, Sem1, Ly6h, Pla2g6, Copg2, Klhdc8a, Pld3, Nrp2, Elp3, Galntl6, H2az1, Fig4, Insyn2a, Rab27b, Znrd2

Gene set: Crus 1
